GO term: ionotropic glutamate receptor complex
Species: Drosophila melanogaster
Database: Gene Ontology annotations
Description: A multimeric assembly of four or five subunits which form a structure with an extracellular N-terminus and a large loop that together form the ligand binding domain. The C-terminus is intracellular. The ionotropic glutamate receptor complex itself acts as a ligand-gated ion channel; on binding glutamate, charged ions pass through a channel in the center of the receptor complex.
Identifier: GO:0008328
Parent terms: is a monoatomic ion channel complex; is a neurotransmitter receptor complex
Child terms with annotated genes: NMDA selective glutamate receptor complex (1)
Aspect: cellular component
Evidence codes: IC inferred by curator; IDA direct assay; IEA electronic annotation; IMP mutant phenotype; IPI physical interaction; ISS sequence or structural similarity

Genes annotated directly (12):
- clumsy (clumsy): part of, IEA
- GluRIA (Glutamate receptor IA): part of, IC PMID:1359540; IEA
- GluRIB (Glutamate receptor IB): part of, ISS PMID:10798390
- GluRIIA (Glutamate receptor IIA): part of, IMP PMID:15788778
- GluRIIB (Glutamate receptor IIB): part of, IMP PMID:15788778
- GluRIIC (Glutamate receptor IIC): part of, IMP PMID:15788778
- GluRIID (Glutamate receptor IID): part of, IMP PMID:15788778
- GluRIIE (Glutamate receptor IIE): part of, IMP PMID:15788778
- KaiR1D (Kainate-type ionotropic glutamate receptor subunit 1D): part of, IEA
- Neto (Neuropilin and tolloid-like): part of, IDA PMID:22499592
- Nmdar1 (NMDA receptor 1): part of, IPI with Nmdar2 PMID:15823532
- Nmdar2 (NMDA receptor 2): part of, IPI with Nmdar1 PMID:15823532
